# propionic acidemia pathway

Organism: Homo sapiens
Source: Rat Genome Database Pathway Ontology annotations
Evidence codes: EXP inferred from experiment

An autosomal recessive metabolic disorder due to mutations in propionyl CoA carboxylase genes resulting in alteration of amino acid metabolic pathways.

Genes annotated directly: EXP from SMPDB (30):
MMUT, DLD, AUH, ACAA2, BCKDHB, ACAT1, HMGCL, ABAT, HIBCH, ACADSB, ECHS1, DBT, AOX1, HSD17B10, ACADM, MCCC2, PCCB, HIBADH, ACAD8, HMGCS2, BCKDHA, ALDH2, BCAT1, OXCT1, ALDH6A1,
ACADS, IVD, MCEE, PCCA, MCCC1

Identifier: PW:0001778
Synonyms: ketotic glycinemia pathway; ketotic hyperglycinemia pathway; propionic acidemia disease pathway; propionic aciduria pathway; propionyl-CoA carboxylase deficiency pathway
Parent terms: is a inborn error of amino acid metabolism pathway
